bone structure disease
Mus musculus, Alliance of Genome Resources disease annotations

A bone disease that has material basis in an abnormality in the location or function of the skeletal structure.

Identifier: DOID:0080010
Synonyms: ABNORMAL BONE STRUCTURE
Parent terms: is a bone disease
Child terms with annotated genes: scoliosis (46); bone deterioration disease (31); spondylosis (2); spondylolysis (1); Spinal Curvatures (49)
Evidence codes: TAS traceable author statement

Associated genes (2):
- Postn (periostin, osteoblast specific factor): implicated, TAS (Postn<tm1Sjc>) PMID:23505553
- Qrfpr (pyroglutamylated RFamide peptide receptor): implicated, TAS (Qrfpr<tm1Lex>) PMID:16382160

Further genes annotated to more specific terms (80):
- Mbtps1 (membrane-bound transcription factor peptidase, site 1)
- Dhrs3 (dehydrogenase/reductase 3)
- Adgrg6 (adhesion G protein-coupled receptor G6)
- Dpy19l1 (dpy-19 like C-mannosyltransferase 1)
- Col11a1 (collagen, type XI, alpha 1)
- Col10a1 (collagen, type X, alpha 1)
- Gdnf (glial cell line derived neurotrophic factor)
- Ptpn11 (protein tyrosine phosphatase, non-receptor type 11)
- Tph1 (tryptophan hydroxylase 1)
- Wwtr1 (WW domain containing transcription regulator 1)
- Selenon (selenoprotein N)
- Kif6 (kinesin family member 6)
- Map1lc3a (microtubule-associated protein 1 light chain 3 alpha)
- Elp1 (elongator complex protein 1)
- Adamts9 (ADAM metallopeptidase with thrombospondin type 1 motif 9)
- Fos (Fos proto-oncogene, AP-1 transcription factor subunit)
- Fbn1 (fibrillin 1)
- Ngfr (nerve growth factor receptor (TNFR superfamily, member 16))
- Elavl1 (ELAV like RNA binding protein 1)
- Hif1a (hypoxia inducible factor 1, alpha subunit)
- Clec3b (C-type lectin domain family 3, member b)
- Prmt5 (protein arginine N-methyltransferase 5)
- Col1a1 (collagen, type I, alpha 1)
- Mmp3 (matrix metallopeptidase 3)
- Trpv4 (transient receptor potential cation channel, subfamily V, member 4)
- Pax7 (paired box 7)
- Myh6 (myosin, heavy polypeptide 6, cardiac muscle, alpha)
- Hoxd11 (homeobox D11)
- Col9a3 (collagen, type IX, alpha 3)
- Runx3 (runt related transcription factor 3)
- Inppl1 (inositol polyphosphate phosphatase-like 1)
- Adamts5 (ADAM metallopeptidase with thrombospondin type 1 motif 5)
- Hoxd10 (homeobox D10)
- Slc6a9 (solute carrier family 6 (neurotransmitter transporter, glycine), member 9)
- Sspo (SCO-spondin)
- Myh7 (myosin, heavy polypeptide 7, cardiac muscle, beta)
- Mir155 (microRNA 155)
- Gsk3b (glycogen synthase kinase 3 beta)
- Mmp1a (matrix metallopeptidase 1a (interstitial collagenase))
- Hoxc10 (homeobox C10)
- Odad3 (outer dynein arm docking complex subunit 3)
- Pappa (pregnancy-associated plasma protein A)
- Dnah10 (dynein, axonemal, heavy chain 10)
- Dpy19l2 (dpy-19 like 2)
- Thbs2 (thrombospondin 2)
- Katnb1 (katanin p80 (WD40-containing) subunit B 1)
- Nfix (nuclear factor I/X)
- Dnaaf1 (dynein, axonemal assembly factor 1)
- Slc26a2 (solute carrier family 26 (sulfate transporter), member 2)
- Ptk7 (PTK7 protein tyrosine kinase 7)
- Srd5a3 (steroid 5 alpha-reductase 3)
- Becn1 (beclin 1, autophagy related)
- Ngf (nerve growth factor)
- Aspn (asporin)
- Slc10a7 (solute carrier family 10 (sodium/bile acid cotransporter family), member 7)
- Flnb (filamin, beta)
- Adamts4 (ADAM metallopeptidase with thrombospondin type 1 motif 4)
- Mmp13 (matrix metallopeptidase 13)
- Fgfr3 (fibroblast growth factor receptor 3)
- Slc39a8 (solute carrier family 39 (metal ion transporter), member 8)
- Ppp2r3d (protein phosphatase 2 (formerly 2A), regulatory subunit B'', delta)
- Atg7 (autophagy related 7)
- Acan (aggrecan)
- Kl (klotho)
- Fbn2 (fibrillin 2)
- Crk (Crk proto-oncogene, adaptor protein)
- Timp1 (tissue inhibitor of metalloproteinase 1)
- Col2a1 (collagen, type II, alpha 1)
- Zmynd10 (zinc finger, MYND domain containing 10)
- Col1a2 (collagen, type I, alpha 2)
- Fkbp14 (FK506 binding protein 14)
- Hoxa11 (homeobox A11)
- Yap1 (yes-associated protein 1)
- Ccr2 (C-C motif chemokine receptor 2)
- Tbx6 (T-box 6)
- Bdnf (brain derived neurotrophic factor)
- Hvf
- Kif7 (kinesin family member 7)
- Cilp (cartilage intermediate layer protein, nucleotide pyrophosphohydrolase)
- Rin2 (Ras and Rab interactor 2)
